# L-lysine transmembrane transporter activity

Organism: Homo sapiens
Source: Gene Ontology annotations
Aspect: molecular function
Evidence codes: IBA biological aspect of ancestor; IDA direct assay; IEA electronic annotation

Enables the transfer of L-lysine from one side of a membrane to the other. L-lysine is 2,6-diaminohexanoic acid.

Genes annotated directly (8):
- SLC25A15 (solute carrier family 25 member 15): enables, IDA PMID:12807890
- SLC25A2 (solute carrier family 25 member 2): enables, IDA PMID:26403849
- SLC66A1 (solute carrier family 66 member 1): enables, IDA PMID:22822152; IDA PMID:34344826; IBA
- SLC66A1LP (solute carrier family 66 member 1 like, pseudogene): enables, IBA
- SLC7A1 (solute carrier family 7 member 1): enables, IDA PMID:10485994; IBA; IEA
- SLC7A2 (solute carrier family 7 member 2): enables, IBA
- SLC7A3 (solute carrier family 7 member 3): enables, IDA (has target start location external side of plasma membrane; has target end location cytoplasmic side of plasma membrane; part of L-lysine import across plasma membrane) PMID:11591158; IEA
- TMEM44 (transmembrane protein 44): enables, IBA

Further genes annotated to more specific terms (3):
SLC25A29 SLC7A6 SLC7A9

Identifier: GO:0015189
Parent terms: is a basic amino acid transmembrane transporter activity; is a L-amino acid transmembrane transporter activity
Child terms with annotated genes: high-affinity lysine transmembrane transporter activity (1); L-lysine:L-arginine antiporter activity (3)
